Organism: Gallus gallus
Source: Gene Ontology annotations
Aspect: biological process
Evidence codes: IEA electronic annotation

Genes annotated directly (2):
- TAP1 (transporter 1, ATP binding cassette subfamily B member, MHCB region): involved in, IEA
- TAP2 (transporter 2, ATP binding cassette subfamily B member, MHCB region): involved in, IEA

Further genes annotated to more specific terms (3):
ATP2A2 TMEM94 ATP2A3

GO term: cytosol to endoplasmic reticulum transport
The directed movement of substances from the cytosol to the endoplasmic reticulum of a cell.
Identifier: GO:0046967
Synonyms: cytosol to ER transport
Parent terms: is a intracellular transport; is a transmembrane transport
Child terms with annotated genes: magnesium ion transport from cytosol to endoplasmic reticulum (1); calcium ion transport from cytosol to endoplasmic reticulum (2)
